mega-corpus-callosum syndrome with cerebellar hypoplasia and cortical malformations
Homo sapiens, Alliance of Genome Resources disease annotations

A syndromic intellectual disability characterized by global developmental delay, impaired intellectual development, and characteristic brain abnormalities that has material basis in heterozygous mutation in the MAST1 gene on chromosome 19p13.13.

Identifier: DOID:0111403
Synonyms: MAST1-RELATED CONDITION; MCCCHCM
Parent terms: is a autosomal dominant disease; is a syndromic intellectual disability
Evidence codes: IAGP association of genotype and phenotype; IEA electronic annotation

Associated genes (1):
- MAST1 (microtubule associated serine/threonine kinase 1): implicated via orthology, IEA based on Mast1 (Mmu) | implicated, IAGP
